GO term: methyl-CpG binding
Species: Danio rerio
Database: Gene Ontology annotations
Description: Binding to a methylated cytosine/guanine dinucleotide.
Identifier: GO:0008327
Parent terms: is a nucleotide binding; is a sequence-specific DNA binding
Aspect: molecular function
Evidence codes: IBA biological aspect of ancestor; IDA direct assay; ISS sequence or structural similarity

Genes annotated directly (2):
- lrwd1 (leucine-rich repeats and WD repeat domain containing 1): enables, ISS
- ybx1 (Y box binding protein 1): enables, IDA PMID:31399345

Genes annotated directly: enables, IBA (4):
- chtopa (chromatin target of PRMT1a)
- cxxc4 (CXXC finger 4)
- cxxc5a (CXXC finger protein 5a)
- cxxc5b (CXXC finger protein 5b)
